Disease: Non-immune hydrops fetalis
Species: Homo sapiens
Database: Orphanet rare diseases and associated genes
Description: Non-immune hydrops fetalis (NIHF), a form of HF, is a severe fetal condition defined as the excessive accumulation of fetal fluid within the fetal extravascular compartments and body cavities, and is the end-stage of a wide variety of disorders.
Identifier: ORPHA:363999
Parent terms: is a Hydrops fetalis; is a Rare genetic developmental defect during embryogenesis

Associated genes (3):
- ANGPT2 (angiopoietin 2): disease-causing germline mutation(s) (loss of function), PMID:34876502
- CALCRL (calcitonin receptor like receptor): disease-causing germline mutation(s), PMID:30115739
- THSD1 (thrombospondin type 1 domain containing 1): disease-causing germline mutation(s), PMID:30055085
